Gene class: Hirschsprung disease
Species: Homo sapiens
Database: Human Protein Atlas

Genes (10):
- ECE1 (endothelin converting enzyme 1)
- ZEB2 (zinc finger E-box binding homeobox 2)
- KIFBP (kinesin family binding protein)
- EDN3 (endothelin 3)
- L1CAM (L1 cell adhesion molecule)
- GDNF (glial cell derived neurotrophic factor)
- EDNRB (endothelin receptor type B)
- NRTN (neurturin)
- SOX10 (SRY-box transcription factor 10)
- RET (ret proto-oncogene)
